Gene list: sucrase-isomaltase complex
Species: Homo sapiens
Database: Harmonizome dataset COMPARTMENTS Text-mining Protein Localization Evidence Scores
Description: A protein complex that possesses oligo-1,6-glucosidase activity; the complex is a heterodimer located in the cell membrane, and is formed by proteolytic cleavage of a single precursor polypeptide. The two subunits have different substrate specificities. (Gene Ontology, GO_0070014)
Set type: cellular component
Association: protein-cellular component associations from automated text-mining of biomedical literature
Measurement: association by text-mining

Genes (17):
- SI (sucrase-isomaltase)
- LCT (lactase)
- GANAB (glucosidase II alpha subunit)
- SLC15A1 (solute carrier family 15 member 1)
- DPP4 (dipeptidyl peptidase 4)
- GANC (glucosidase alpha, neutral C)
- MGAM (maltase-glucoamylase)
- ANPEP (alanyl aminopeptidase, membrane)
- MOGS (mannosyl-oligosaccharide glucosidase)
- TMPRSS15 (transmembrane serine protease 15)
- TREH (trehalase)
- GAA (alpha glucosidase)
- MUC2 (mucin 2, oligomeric mucus/gel-forming)
- GGT2P (gamma-glutamyltransferase 2, pseudogene)
- TAP1 (transporter 1, ATP binding cassette subfamily B member)
- GGT1 (gamma-glutamyltransferase 1)
- PDGFB (platelet derived growth factor subunit B)
